# GOBP_POSITIVE_REGULATION_OF_MESENCHYMAL_STEM_CELL_PROLIFERATION

Organism: Homo sapiens
Source: MSigDB 2026.2.Hs, GO biological process

positive regulation of mesenchymal stem cell proliferation

Members (8):
- CCNE1 (cyclin E1)
- CITED1 (Cbp/p300 interacting transactivator with ED-rich tail 1)
- FERMT2 (FERM domain containing kindlin 2)
- LTBP3 (latent transforming growth factor beta binding protein 3)
- PRNP (prion protein (Kanno blood group))
- TGFB1 (transforming growth factor beta 1)
- TGFBR1 (transforming growth factor beta receptor 1)
- VEGFC (vascular endothelial growth factor C)

Exact source: GO:1902462
